Organism: Homo sapiens
Source: miEAA, miRWalk GO mature

microRNAs (133):
- hsa-miR-199a-3p
- hsa-miR-182-5p
- hsa-miR-139-5p
- hsa-miR-18a-5p
- hsa-miR-100-5p
- hsa-miR-200a-3p
- hsa-miR-7-5p
- hsa-miR-503-5p
- hsa-miR-148a-3p
- hsa-miR-140-3p
- hsa-miR-30b-5p
- hsa-miR-145-5p
- hsa-miR-92b-3p
- hsa-miR-199a-5p
- hsa-miR-375-3p
- hsa-miR-128-3p
- hsa-miR-19a-3p
- hsa-miR-93-3p
- hsa-miR-93-5p
- hsa-miR-223-3p
- hsa-miR-193b-3p
- hsa-miR-296-3p
- hsa-miR-148b-5p
- hsa-miR-30a-3p
- hsa-miR-766-3p
- hsa-miR-1-3p
- hsa-miR-125a-5p
- hsa-miR-31-5p
- hsa-miR-1229-3p
- hsa-miR-34a-5p
- hsa-miR-103a-3p
- hsa-miR-98-5p
- hsa-miR-196a-5p
- hsa-miR-1226-5p
- hsa-miR-1287-5p
- hsa-miR-361-5p
- hsa-miR-20a-5p
- hsa-miR-222-3p
- hsa-miR-26a-5p
- hsa-miR-769-3p
- hsa-miR-335-5p
- hsa-miR-185-5p
- hsa-miR-1296-5p
- hsa-miR-18a-3p
- hsa-miR-296-5p
- hsa-miR-423-5p
- hsa-miR-744-5p
- hsa-miR-143-3p
- hsa-miR-27a-3p
- hsa-let-7i
- hsa-miR-125b-5p
- hsa-miR-17-5p
- hsa-miR-30e-5p
- hsa-miR-218-5p
- hsa-miR-769-5p
- hsa-miR-424-5p
- hsa-miR-19b-3p
- hsa-miR-92a-1-5p
- hsa-miR-215-5p
- hsa-miR-615-3p
- hsa-miR-324-3p
- hsa-miR-200c-3p
- hsa-let-7c-5p
- hsa-miR-320a-3p
- hsa-miR-497-5p
- hsa-miR-425-5p
- hsa-let-7i-5p
- hsa-miR-132-3p
- hsa-miR-483-5p
- hsa-miR-34b-5p
- hsa-miR-101-3p
- hsa-miR-99a-5p
- hsa-miR-421
- hsa-miR-21-5p
- hsa-miR-33a-5p
- hsa-miR-30a-5p
- hsa-miR-221-3p
- hsa-miR-146a-5p
- hsa-miR-30e-3p
- hsa-let-7f-5p
- hsa-miR-484
- hsa-miR-320b
- hsa-miR-15b-5p
- hsa-miR-27b-3p
- hsa-let-7a-5p
- hsa-miR-186-5p
- hsa-miR-663a
- hsa-miR-30c-5p
- hsa-miR-30d-5p
- hsa-miR-23b-3p
- hsa-miR-181a-5p
- hsa-miR-1226-3p
- hsa-miR-29c-3p
- hsa-miR-378a-3p
- hsa-miR-29a-3p
- hsa-miR-195-5p
- hsa-miR-23a-5p
- hsa-miR-28-5p
- hsa-miR-149-5p
- hsa-miR-877-5p
- hsa-miR-16-5p
- hsa-miR-24-3p
- hsa-miR-200b-3p
- hsa-miR-328-3p
- hsa-miR-342-3p
- hsa-miR-324-5p
- hsa-miR-141-3p
- hsa-miR-181b-5p
- hsa-miR-760
- hsa-miR-26b-5p
- hsa-miR-9-5p
- hsa-miR-29b-3p
- hsa-miR-151a-3p
- hsa-miR-214-3p
- hsa-miR-25-3p
- hsa-miR-192-5p
- hsa-miR-373-3p
- hsa-miR-10a-5p
- hsa-miR-92a-3p
- hsa-miR-330-5p
- hsa-miR-146b-5p
- hsa-miR-423-3p
- hsa-miR-124-3p
- hsa-miR-106b-5p
- hsa-miR-203a-3p
- hsa-miR-155-5p
- hsa-miR-122-5p
- hsa-miR-374b-5p
- hsa-let-7b-5p
- hsa-miR-210-3p
- hsa-miR-15a-5p
- hsa-miR-96-5p
- hsa-miR-590-3p

microRNA set: GO0034138 toll like receptor 3 signaling pathway
